ARHGEF11 (Homo sapiens): relations recorded in curated interaction databases

ARHGEF11 interacts with ABCA1 (IntAct/HPRD) [PMID 16192269, 16192272]; ABL1 (IntAct) [PMID 17474147]; ARAP2 (BioGRID) [PMID 26344197]; ARHGEF12 (IntAct/BioGRID) [PMID 32203420, 35271311]; ARHGEF40 (IntAct/BioGRID) [PMID 32203420]; ARRB2 (IntAct/BioGRID) [PMID 17620599]; BCAR1 (IntAct) [PMID 28007913]; CDC42 (IntAct/DIP/BioGRID) [PMID 15530360, 20936779, 31871319]; CGN (IntAct/BioGRID) [PMID 32203420]; COMMD9 (IntAct/BioGRID) [PMID 32203420]; COPS5 (IntAct) [PMID 18850735]; CRK (IntAct) [PMID 17474147]; DAAM1 (IntAct) [PMID 22632972]; DISC1 (BIND/IntAct) [PMID 14623284, 31413325]; DTX2 (BioGRID) [PMID 35198878]; ELAVL1 (BioGRID) [PMID 19322201]; ESR1 (IntAct/BioGRID) [PMID 31527615]; ESR2 (BioGRID) [PMID 29509190]; FAM124B (BioGRID) [PMID 33961781]; FYN (IntAct) [PMID 17474147]; GNA12 (BioGRID/HPRD) [PMID 10026210]; GNA13 (BioGRID/HPRD) [PMID 10026210, 12016230, 32203420]; GNAQ (BioGRID) [PMID 12016230]; GRB14 (BIND) [PMID 14623284]; GRB2 (IntAct) [PMID 17474147].
ARHGEF11 interacts with GSK3A (BioGRID) [PMID 20368287]; GSK3B (BioGRID) [PMID 20368287]; HNRNPCL2 (IntAct/BioGRID) [PMID 30021884]; HOOK3 (BioGRID) [PMID 28718761]; INA (IntAct/BioGRID) [PMID 32203420]; ISCA2 (BioGRID) [PMID 33961781]; KRT19 (BioGRID) [PMID 34079125]; LONP2 (IntAct/BioGRID) [PMID 32203420]; LPAR1 (HPRD) [PMID 15755723]; LPAR2 (HPRD) [PMID 15755723]; LRCH3 (IntAct/BioGRID) [PMID 32203420]; MAP1A (HPRD) [PMID 16478718]; MAP1B (HPRD) [PMID 16478718]; MPRIP (IntAct/BioGRID) [PMID 32203420]; MTX2 (IntAct/BioGRID) [PMID 32203420]; MYO5A (IntAct/BioGRID) [PMID 32203420]; MZT2B (IntAct/BioGRID) [PMID 32203420]; NCK1 (IntAct) [PMID 17474147]; NOA1 (IntAct/BioGRID) [PMID 32203420]; NTRK1 (BioGRID) [PMID 25921289]; NUPR1 (BioGRID) [PMID 32780723]; PAK4 (IntAct/BioGRID) [PMID 26186194, 28514442, 32203420, 33961781]; PAK5 (IntAct/BioGRID) [PMID 28514442, 33961781]; PDF (IntAct/BioGRID) [PMID 32203420]; PFN1 (BioGRID) [PMID 34079125].
ARHGEF11 interacts with PIK3R1 (IntAct) [PMID 17474147]; PLCG1 (IntAct) [PMID 17474147]; PLEKHG4B (IntAct/BioGRID) [PMID 32203420]; PLXNB1 (IntAct/BioGRID/HPRD) [PMID 12123608, 12183458, 12220504, 12730235, 22404908]; PLXNB2 (BioGRID/HPRD) [PMID 12123608, 12183458]; PLXNB3 (IntAct/BioGRID/HPRD) [PMID 12123608, 12183458, 12421765]; POTEE (BioGRID) [PMID 32203420]; PPIE (IntAct/BioGRID) [PMID 32203420]; PPP1R9B (IntAct/BioGRID) [PMID 32203420]; PTPRF (BioGRID) [PMID 25458010]; RAC1 (BioGRID) [PMID 31871319]; RFXANK (IntAct/BioGRID) [PMID 25752541]; RHOA (BIND/IntAct/DIP/BioGRID/HPRD) [PMID 10526156, 15530360, 20300064, 21988832, 28514442, 31871319 and 3 more]; RHOB (BioGRID) [PMID 31871319, 34079125]; RHOC (IntAct/BioGRID) [PMID 28514442, 33961781]; RPRD1A (IntAct/BioGRID) [PMID 32203420]; RPS6KA1 (BioGRID) [PMID 30726710]; S100A13 (IntAct/BioGRID) [PMID 32203420]; S100A2 (BioGRID) [PMID 33961781]; SLC1A6 (HPRD) [PMID 11242047]; SMAD4 (BIND) [PMID 15761153]; SMURF1 (BIND) [PMID 15761153]; SSBP1 (BioGRID) [PMID 32203420]; TFB1M (IntAct/BioGRID) [PMID 32203420]; TIGD3 (BioGRID) [PMID 33961781].
ARHGEF11 interacts with TMOD1 (IntAct/BioGRID) [PMID 32203420]; TMOD2 (IntAct/BioGRID) [PMID 32203420]; TOP3B (BioGRID) [PMID 35748872]; TRIM25 (BioGRID) [PMID 29117863]; TRIM67 (BioGRID) [PMID 36215168]; TRMT61A (IntAct/BioGRID) [PMID 26186194, 28514442, 33961781]; VIRMA (BioGRID) [PMID 29507755]; WDR59 (IntAct/BioGRID) [PMID 32203420].